# dauer entry

Organism: Caenorhabditis elegans
Source: Gene Ontology annotations
Aspect: biological process
Evidence codes: IGI genetic interaction; IMP mutant phenotype

Entry into the facultative diapause of the dauer (enduring) larval stage of nematode development.

Genes annotated directly (17):
- age-1 (Phosphatidylinositol 3-kinase age-1): involved in, IMP PMID:9504918
- osm-1 (Intraflagellar transport protein osm-1): involved in, IGI with daf-4 PMID:1732156; IGI with daf-7 PMID:1732156; IGI with daf-8 PMID:1732156
- osm-3 (Osmotic avoidance abnormal protein 3): involved in, IGI with daf-4 PMID:1732156; IGI with daf-7 PMID:1732156; IGI with daf-8 PMID:1732156
- kin-29 (Serine/threonine-protein kinase kin-29): involved in, IMP PMID:11832225; IMP PMID:12717735
- daf-22 (Non-specific lipid-transfer protein-like 2): involved in, IMP PMID:19174521; IMP PMID:19496754
- daf-4 (Cell surface receptor daf-4;Serine/threonine-protein kinase receptor;receptor protein serine/threonine kinase): involved in, IGI with osm-5 PMID:1732156; IGI with osm-3 PMID:1732156; IGI with che-11 PMID:1732156; IGI with che-3 PMID:1732156; 1 more
- che-11 (WD_REPEATS_REGION domain-containing protein): involved in, IGI with daf-1 PMID:1732156; IGI with daf-4 PMID:1732156; IGI with daf-7 PMID:1732156; IGI with daf-8 PMID:1732156
- dyf-11 (TRAF3-interacting protein 1): involved in, IMP PMID:18245347
- crh-1 (CREB homolog crh-1): involved in, IMP PMID:34260587
- daf-1 (Cell surface receptor daf-1): involved in, IGI with osm-5 PMID:1732156; IGI with osm-3 PMID:1732156; IGI with che-11 PMID:1732156; IGI with che-3 PMID:1732156; 1 more
- daf-7 (Dauer larva development regulatory growth factor daf-7): involved in, IGI with osm-5 PMID:1732156; IGI with osm-3 PMID:1732156; IGI with che-11 PMID:1732156; IGI with che-3 PMID:1732156; 1 more
- fbxl-1 (F-box/LRR-repeat protein fbxl-1): involved in, IMP
- daf-8 (Smad protein daf-8): involved in, IGI with osm-5 PMID:1732156; IGI with osm-3 PMID:1732156; IGI with che-11 PMID:1732156; IGI with che-3 PMID:1732156; 1 more
- che-3 (Cytoplasmic dynein 2 heavy chain 1): involved in, IGI with daf-1 PMID:1732156; IGI with daf-4 PMID:1732156; IGI with daf-7 PMID:1732156; IGI with daf-8 PMID:1732156
- tatn-1 (Tyrosine aminotransferase): involved in, IGI with daf-2 PMID:24385923
- osm-5 (Intraflagellar transport protein 88 homolog): involved in, IGI with daf-1 PMID:1732156; IGI with daf-4 PMID:1732156; IGI with daf-7 PMID:1732156; IGI with daf-8 PMID:1732156
- dhs-28 (Ketoreductase domain-containing protein): involved in, IMP PMID:19174521; IMP PMID:19496754

Identifier: GO:0043053
Synonyms: nematode entry into dormancy
Parent terms: is a entry into diapause; part of dauer larval development
